Organism: Homo sapiens
Source: ChEA3 tissue library, colon
Content: genes co-expressed with the factor in samples of this tissue

Co-expressed genes (300):
TTYH1, MEGF10, CACNG7, SOX3, TUBA1A, PHF21B, SLC32A1, SCRT1, SCRT2, GDF3, RP11-216N14.5, CELF3, TRAPPC13P1, DCX, PLPPR3, PAX7, TUBB2B, PAX3, HES5, FGFBP3, SEMA5B, NKAIN1, UNCX, FNDC5, IGLON5,
BTBD17, NHLH1, VANGL2, MAGEL2, GPC2, FAM181A, GSX2, TAGLN3, STMN4, DPYSL4, ROBO3, LRRC4B, TMSB15A, ELAVL3, LBX1, GDAP1L1, ZIC4, ADGRA1, GPR50, ZIC3, NSG2, PDZD4, IGFBPL1, PTF1A, CRMP1,
NKAIN4, MAP6, KIF1A, SLC6A5, RHBDL3, CELSR2, MSI1, DPYSL5, CAMKV, SPSB4, PTPRZ1, GNG3, TMEM196, CNTN2, NEUROD4, KIF5C, CRB2, RCOR2, CNTFR, FABP7, ST8SIA2, DCC, SLC17A6, MAGED4B, P2RX3,
TMEM151B, SEPTIN3, PCBP4, GPR173, SALL2, TKTL1, IGDCC3, CCDC184, ACTL6B, NCAN, WNT7A, CRYGC, SYT4, APLP1, STMN2, CRABP1, PAX6, SDK2, POU3F3, LAMP5, NEUROG2, CRYGEP, ARK2C, CHRNA4, CRYGFP,
WNT7B, SLC7A3, BSN, GAP43, CRYGD, SLIT1, HOXC10, INA, MAP2, NUDT10, LRRN1, CCDC140, NEUROG1, RFX4, PCDH8, APC2, SCUBE2, GAD2, SLITRK1, BEX1, MEX3A, PLP1, SYT2, PIANP, NCAM1,
KIF5A, ASTN1, SOX1, GAL3ST3, SBK1, FBLL1, ATP1A3, ZIC1, NACAD, EFNB3, MGAT5B, ARHGAP33, GPM6B, MLLT11, C6orf118, POU4F1, CERS1, RND2, KRTAP21-1, DLL3, NHLH2, NLGN3, MAGED4, CENPVL1, RP11-141O19.1,
FIMP1, ELAVL4, ZNF423, MYT1, RAB6B, CTNND2, NES, POU3F2, SOX2, OR7E101P, HOXB1, RGMA, PNMA8A, RGS8, STOX2, BRSK1, GRIA2, IRX3, SALL3, SALL1, SMOC1, CCDC160, PPP1R17, FAM131B, TFAP2B,
TMEM185AP1, SYT11, AFF2, DISP3, FAM219A, LRRC55, LHX5, RIMS3, HDAC6, PCDHGA3, PRR36, TAFA5, ZDHHC22, XKR7, KCNC1, CADM4, FEZ1, PCDHB2, PAK3, GDI1, ANOS1, LLGL1, EPHB1, RP11-546B8.6, CTSLP4,
MEIS3, ARNT2, CNIH2, RTL5, NUDT11, PJA1, SHISA7, KLHDC8A, EFS, EPHA3, DNER, TUBB3, MAGED1, BRSK2, RAB3C, DRD2, TLCD3B, CACNG4, NREP, ENO2, DLG4, LL0XNC01-240C2.1, NAP1L3, WASF3, CPXM1,
MSANTD3-TMEFF1, PAX2, FZD10, CDH4, CSPG5, PPFIA4, ASIC4, DBX2, PTPRS, SRRM4, ZMYM3, PCDHB5, OBSL1, GAREM2, DMRTC1B, FGD1, KIF3C, TTBK1, SV2A, HS6ST1, RP3-403A15.5, TUBB4A, MAPK8IP2, ECEL1, MAGED2,
B4GALNT4, LINGO1, RPL10, ROBO2, MRPL9P1, NEFL, SLC1A2, C14orf132, AC104131.1, OR4A11P, INSM1, ADD2, ANKRD6, DNAJB5, C1QL4, PCDHGB6, VSTM2L, NNAT, KLHL1, ADAMTS7, PRSS3P2, SORCS3, NYAP1, CLCN4, NLGN2,
ADCYAP1R1, FAM171A2, CASKIN1, IRX5, IGFBP2, KRTAP10-7, MTCL3, CASTOR3P, PABPC1L2B, OTP, CSRNP3, CDKN1C, SRGAP3, TUBB, BOC, TH, MAPK8IP1, ABAT, CELSR3, AC009336.19, KIF21B, L1CAM, ZCCHC12, HRH3, TCEAL7

Transcription factor: IRX1 (iroquois homeobox 1)
